# PMC4636226-pone.0141171.s004.xls-Genes UP mRNA-Unnamed 16

Organism: Homo sapiens
Source: Enrichr library Rummagene signatures
Set type: gene sets mined from supplementary tables of open-access papers
Resource: https://rummagene.com/

Labelled up (1115):
AAGAB, AARS1, ABCF2, ABCF2-H2BK1, ABI3, ABRACL, ACAA2, ACADM, ACAT1, ACSL5, ACTN4, ACTR2, ACTR3, ADA, ADAP1, ADD3, ADGRE2, ADGRE5, ADGRG1, AGA, AGK, AGTRAP, AHCY, AHCYL1, AHSA1,
AIDA, AIFM1, AK2, AKR1A1, AKT1, ALDH18A1, ALDOA, ALG8, ALOX5AP, ANAPC11, ANAPC16, ANP32A, ANP32CP, ANXA1, ANXA2, ANXA2P2, ANXA4, ANXA5, ANXA6, AOAH, AP1S1, AP1S2, AP2A1, AP2B1, AP2M1,
AP2S1, AP3S1, APEH, APMAP, APOBEC3B, APOBEC3D, APOBEC3F, APOBEC3G, APOBEC3H, APOBR, APOL1, APOL2, ARF3, ARF5, ARHGEF3, ARHGEF6, ARL2, ARL5A, ARL6IP5, ARL6IP6, ARMC6, ARPC1B, ARPC2, ARPC3, ARPC4,
ARPC5, ARRB1, ARRDC3, ASAH1, ATG3, ATOX1, ATP13A2, ATP1A1, ATP2B4, ATP5F1C, ATP5F1E, ATP5F1EP2, ATP5MC1, ATP5MC3, ATP5MF, ATP5MK, ATP5PB, ATP5PD, ATP5PF, ATP6AP2, ATP6V0E1, ATP6V0E2, ATP6V1D, ATP6V1F, ATPAF1,
ATXN10, AZI2, BAG1, BANF1, BATF, BCL2, BCL2L1, BCL2L13, BID, BIN1, BIN2, BLOC1S1, BLVRA, BORCS7, BRI3, BRK1, BSG, BST2, BZW2, C1QBP, CALCOCO2, CALHM6, CALM2, CALM3, CALR,
CANX, CAP1, CAPG, CAPN1, CAPN2, CAPNS1, CASP1, CASP4, CASP5, CAST, CAT, CBFB, CBR1, CBX1, CCDC167, CCDC32, CCDC85B, CCNI, CCT3, CCT5, CCT6A, CCT7, CD164, CD2, CD244,
CD27, CD300A, CD320, CD38, CD3D, CD3E, CD3G, CD48, CD52, CD53, CD63, CD68, CD79B, CD81, CD8A, CD8B, CD8B2, CD96, CDC25B, CDC42, CDC42EP3, CDK2AP2, CDK4, CDKN1C, CDKN2D,
CERS2, CFAP97, CFDP1, CFL1, CFP, CHCHD10, CHCHD3, CHMP2A, CHMP4B, CHMP4BP1, CHMP5, CHP1, CHST12, CHST2, CIAO2A, CISH, CKLF, CKS1B, CLIC3, CLNS1A, CLPP, CLPTM1L, CLSTN3, CMC1, CMPK1,
CMPK2, CMSS1, CMTM3, CMTM6, CNDP2, CNPY2, CNPY3, COA3, COA4, COA8, COG4, COMMD8, COMT, COPB2, COPS6, COPZ1, COTL1, COX11, COX5A, COX6A1, COX6B1, COX7A2L, CPNE3, CPQ, CREB3,
CREBL2, CRELD2, CRTAP, CSF1R, CSK, CSRP1, CST3, CST7, CSTB, CTDNEP1, CTSB, CTSC, CTSD, CTSH, CTSS, CTSW, CTSZ, CUEDC2, CUX1, CWC27, CX3CR1, CXXC5, CYB561A3, CYB5A, CYB5R4,
CYBA, CYC1, CYP4V2, CYRIB, DACT1, DAD1, DAP, DARS1, DBI, DBNL, DCAF11, DCAF13, DCK, DCPS, DCTPP1, DDOST, DDT, DDTL, DDX46, DDX60, DECR1, DEFA5, DEK, DENR, DEXI,
DHFR, DHFR2, DHRS4, DHRS4L1, DHRS4L2, DHRS7, DIAPH1, DMAC1, DNAJB11, DNAJC10, DNASE2, DNLZ, DNPH1, DPM2, DPP3, DPP4, DPY30, DRAP1, DRC2, DSTN, DTX3L, DUSP22, DUSP23, DUT, DYNC1I2,
DYNLL1, DYNLRB1, EAF2, EBNA1BP2, ECH1, ECHDC1, ECHS1, EFCAB14, EFHD2, EGLN1, EID1, EIF2AK2, EIF2S1, EIF2S3, EIF2S3B, EIF3I, EIF4E3, EIF4EBP2, ELF4, EMB, EMC4, ENO1, EPRS1, EPS15, EPSTI1,
ERAP1, ERP44, ESYT1, ETFA, ETHE1, EVI2B, EXOSC1, EXOSC5, FABP5, FABP5P3, FAM162A, FAM174C, FAM204A, FAM89B, FBXL8, FBXO6, FCER1G, FCGR3A, FCGR3B, FCN1, FCN2, FCRL3, FCRL5, FCRL6, FDPS,
FERMT3, FGL2, FGR, FH, FIBP, FKBP1A, FKBP1C, FKBP2, FKBP3, FLI1, FOXN2, FXYD5, GABARAP, GALM, GAPDH, GBP1, GBP2, GBP3, GBP5, GCH1, GDE1, GDI2, GET3, GFUS, GGCT,
GHDC, GHITM, GIMAP4, GIMAP6, GLIPR1, GLIPR2, GLMP, GLRX, GLRX3, GLRX5, GMDS, GMPR2, GMPS, GNAI2, GNB1, GNB2, GNG2, GNG5, GNG5B, GNPDA1, GNPTAB, GNS, GOT2, GPI, GPR160,
GPR171, GPX1, GRHPR, GRN, GSDMD, GSK3A, GSR, GSTK1, GSTM1, GSTM5, GSTO1, GSTP1, GTF3A, GTF3C6, GZMA, GZMB, GZMH, GZMK, GZMM, H1-0, H2AZ1, H2BC13, HACD4, HADHB, HAGH,
HAUS1, HBA1, HBA2, HCFC1R1, HCK, HCLS1, HCST, HDDC2, HDHD2, HDHD5, HELZ2, HERC6, HEXB, HIGD1A, HIGD2A, HIGD2B, HIKESHI, HINT2, HLA-DRB1, HLA-DRB3, HLA-DRB4, HLA-DRB5, HM13, HMOX1, HNRNPA2B1,
HNRNPA3, HNRNPR, HOPX, HPF1, HPRT1, HPS3, HSD17B4, HSP90B1, HSP90B2P, HSPA8, HTATIP2, IARS2, ICMT, IDH2, IER3IP1, IFI27, IFI27L1, IFI27L2, IFI30, IFI35, IFI44, IFI44L, IFIH1, IFIT1, IFIT1B,
IFIT3, IFITM1, IFITM2, IFITM3, IFT52, IGBP1, IGBP1C, IGLL1, IGLL5, IL12RB1, IL2RA, IL2RB, IL2RG, ILK, ILRUN, IMPDH1, IPO4, IQGAP1, IRF2, IRF7, ISG15, ISG20, ISOC2, ITGAL, ITGAM,
ITGB1, ITGB1BP1, ITGB2, ITGB7, ITM2C, ITPA, ITPK1, JCHAIN, JPT1, KARS1, KDELR1, KDELR2, KIAA0040, KIAA0930, KIAA2013, KLF10, KLF6, KLRC4-KLRK1, KLRD1, KLRG1, KLRK1, KRCC1, KRT1, KRTCAP2, LAG3,
LAMP2, LAMP3, LAMTOR2, LAP3, LASP1, LCP1, LCP2, LGALS1, LGALS3, LGALS3BP, LGALS9, LGALS9B, LGALS9C, LIMS1, LIPA, LMAN1, LMAN2, LPAR6, LPCAT1, LPXN, LRP10, LSM10, LTA4H, LY6E, LY75,
LY75-CD302, LYN, LYPLA1, LYPLA2, LYRM1, LYZ, LZIC, M6PR, MAD2L1, MAL, MAN1A1, MAPK1, MAPK9, MAPKAPK3, MARK2, MAT2B, MATK, MCM3, MCTS1, MDFIC, MDH1, ME2, MEA1, METTL5, MFHAS1,
MFSD1, MGST3, MNAT1, MNDA, MPV17, MRPL11, MRPL14, MRPL24, MRPL36, MRPL48, MRPL51, MRPS11, MRPS31, MS4A7, MSN, MSRB1, MT1X, MT2A, MTCH2, MTPN, MVP, MX1, MX2, MYCBP, MYD88,
MYL12A, MYL12B, MYL6, MYO1F, MYO1G, MZB1, NAA38, NABP2, NADK, NAXE, NBDY, NBR1, NCAPD2, NCKAP1L, NDRG3, NDUFA1, NDUFA12, NDUFA2, NDUFA8, NDUFAF2, NDUFAF3, NDUFB1, NDUFB10, NDUFB2, NDUFB3,
NDUFB5, NDUFB6, NDUFS6, NEDD8, NEK7, NHERF1, NKG7, NME1, NME1-NME2, NME2, NME2P1, NMI, NNT, NPC2, NPDC1, NPRL3, NPTN, NQO2, NRDC, NSMCE1, NT5C3A, NT5DC1, NTPCR, NUCB1, NUDT1,
NUDT2, NUDT22, NUDT5, NUTF2, OAS1, OAS2, OAS3, OASL, OAZ1, OAZ2, OGDH, OLA1, OPTN, ORC3, ORC4, ORMDL2, OSTC, OSTF1, OSTM1, OXCT1, P4HB, PA2G4, PAFAH1B3, PAICS, PAK2,
PAPSS1, PARK7, PARP1, PARP12, PARP16, PARP4, PARP9, PARVB, PATL2, PCBP1, PCED1B, PCK2, PCMT1, PCNA, PDAP1, PDCD10, PDCD2, PDCD5, PDE6D, PDIA3, PDIA4, PDIA6, PDLIM1, PDLIM2, PDS5A,
PDXK, PEA15, PEPD, PFDN4, PFN1, PGAM1, PGAM4, PGAM5, PGD, PGLS, PHB1, PHF11, PHPT1, PIGK, PIGY, PIK3AP1, PIM1, PIP4K2A, PITPNA, PITPNB, PKM, PLAC8, PLEK, PLEKHF2, PLEKHJ1,
PLGRKT, PLPBP, PLSCR1, PLSCR3, PMVK, PNKD, POC1B, POLR2G, PPA1, PPA2, PPIA, PPIB, PPID, PPM1G, PPP1CA, PPP1CC, PPP1R14B, PPP2R5D, PPP3CB, PPT1, PRAF2, PRCP, PRDM1, PRDX1, PRDX3,
PRDX4, PRDX5, PRDX6, PRELID1, PRF1, PRKACA, PRKAG1, PRMT1, PRMT5, PRPS2, PRPSAP1, PRR13, PRR5, PRR5L, PRSS23, PSAP, PSENEN, PSMA5, PSMA6, PSMB10, PSMB6, PSMC5, PSMD14, PSMD4, PSMD8,
PSMD9, PSME1, PSME2, PSMF1, PTEN, PTGER2, PTMS, PTP4A2, PTPA, PTPN12, PTPN18, PTPN9, PTPRC, PTPRCAP, PTPRF, PTTG1, PTTG2, PTTG3P, PYCARD, PYHIN1, QDPR, RAB10, RAB11A, RAB27A, RAB29,
RAB37, RAB5B, RABGAP1L, RAC2, RALB, RALBP1, RAP1A, RB1, RBBP7, RBCK1, RBX1, RDH11, RECQL, REEP5, RER1, RGS19, RGS3, RHOA, RHOB, RHOC, RHOT1, RIGI, RNASEH2B, RNASEH2C, RNASEK,
RNF130, RNF167, RNF181, RNF187, RNPEP, RPA1, RPA2, RPL21, RPL23A, RPN1, RPN2, RPS27L, RPS6KA1, RPS6KA4, RPUSD3, RRAGC, RRAS, RRM2, RSAD2, RSU1, RTN3, RUVBL1, S100A10, S100A11, S100A4,
S100A6, S100A8, S100A9, S1PR5, SAE1, SAMD3, SAMD9L, SAMHD1, SCP2, SDF2L1, SDHAF3, SDHC, SDHD, SEC11A, SEC11C, SEC31A, SEC61A1, SEC61G, SELENOF, SELL, SEPTIN2, SEPTIN7, SERGEF, SERPINA1, SERPINB1,
SERPINB6, SET, SETD3, SETSIP, SH2D3C, SH3BGRL, SH3BGRL3, SH3BP1, SH3BP5, SHFL, SHISA5, SHMT2, SIGMAR1, SIRPB1, SIRPG, SIRT2, SKA2, SKP1, SLAMF6, SLAMF7, SLC25A11, SLC25A20, SLC25A37, SLC25A46, SLC35A4,
SLC35B2, SLC35D2, SLC38A10, SLC39A1, SLC39A8, SLC40A1, SLC46A3, SLC66A3, SMIM20, SMIM29, SMIM30, SMS, SNAP23, SNAP29, SNAPIN, SNF8, SNX15, SNX17, SNX3, SNX32, SNX6, SP100, SP110, SP140, SP140L,
SPACDR, SPATS2L, SPCS1, SPCS2, SPG21, SPI1, SPN, SPON2, SPTLC2, SQOR, SRI, SRM, SSBP1, SSBP4, SSR1, SSR3, SSRP1, ST13, ST13P4, ST13P5, STARD3NL, STAT1, STAT2, STIP1, STMN1,
STN1, STOM, STOML2, STRADB, STT3A, STX11, STX8, SUB1, SUCLG1, SUCLG2, SUGT1, SYNGR2, TAB2, TADA3, TAF12, TAGLN2, TALDO1, TAPBPL, TAX1BP3, TBCA, TBCB, TBX21, TCEA1, TCEAL8, TCTA,
TESC, TEX264, TFDP1, TFDP3, TGFBR3, THEMIS, THEMIS2, THOC7, TIGIT, TIMM13, TIMMDC1, TIMP1, TLN1, TM7SF3, TMBIM4, TMED10, TMED2, TMED3, TMED9, TMEM101, TMEM106C, TMEM123, TMEM126B, TMEM141, TMEM147,
TMEM14B, TMEM14C, TMEM14DP, TMEM14EP, TMEM230, TMEM250, TMEM258, TMEM35B, TMEM59, TMOD3, TMX1, TNFRSF1B, TNFSF10, TNFSF12, TNFSF12-TNFSF13, TOR2A, TOR3A, TPD52L2, TPGS2, TPM3, TPP1, TPST2, TRADD, TRAFD1, TRAM1,
TRANK1, TRAPPC1, TRAPPC3, TREX1, TRIM14, TRIM69, TSLIG1, TSPAN17, TSPAN31, TTC1, TTC38, TUBA1B, TWF2, TXN, TXN2, TXNDC12, TXNDC15, TXNDC17, TXNDC5, TXNL1, TXNRD1, TYMP, TYROBP, UBA3, UBB,
UBE2E1, UBE2E3, UBE2J1, UBE2L3, UBE2L5, UBE2L6, UBL5, UBL7, UBQLN2, UBR7, UCHL5, UFC1, UGP2, UNC45A, UNC93B1, UQCC2, UQCR10, UQCRC1, UQCRH, UQCRHL, USB1, USO1, USP18, USP41P, VAMP5,
VAMP8, VASP, VAT1, VCL, VIM, VKORC1, VMP1, VPS26B, VPS26C, VPS35, VPS35L, VSIR, VTI1B, WARS1, WASHC3, WBP1L, WDR1, WDR11, WDR77, WRNIP1, XAF1, XBP1, XPOT, XRCC5, YBX3,
YIF1A, YIF1B, YWHAH, YWHAQ, ZBP1, ZBTB7B, ZDHHC2, ZFAND1, ZMAT5, ZNF277, ZNF512, ZNF524, ZNRD2, ZSWIM7, ZYX

Study: PMC4636226
